# PC(14:1(9Z)/18:1(9Z))

Organism: Homo sapiens
Source: Harmonizome dataset HMDB Metabolites of Enzymes
Set type: metabolite
Association: protein-metabolite associations by manual literature curation
Measurement: association by literature curation

Genes (77):
- LRAT (lecithin retinol acyltransferase)
- MOGAT2 (monoacylglycerol O-acyltransferase 2)
- PLA2G12A (phospholipase A2 group XIIA)
- PLA2G3 (phospholipase A2 group III)
- ATP11B (ATPase phospholipid transporting 11B (putative))
- PLD6 (phospholipase D family member 6)
- PNPLA6 (patatin like domain 6, lysophospholipase)
- PEMT (phosphatidylethanolamine N-methyltransferase)
- APOA5 (apolipoprotein A5)
- CHPT1 (choline phosphotransferase 1)
- ARFGAP1 (ARF GTPase activating protein 1)
- PLA2G4D (phospholipase A2 group IVD)
- PLSCR4 (phospholipid scramblase 4)
- ATP10B (ATPase phospholipid transporting 10B (putative))
- LPCAT2 (lysophosphatidylcholine acyltransferase 2)
- LCAT (lecithin-cholesterol acyltransferase)
- ATP8B3 (ATPase phospholipid transporting 8B3)
- PLA2G5 (phospholipase A2 group V)
- CEPT1 (choline/ethanolamine phosphotransferase 1)
- PCTP (phosphatidylcholine transfer protein)
- PLSCR3 (phospholipid scramblase 3)
- PLA2G2A (phospholipase A2 group IIA)
- PCYT1B (phosphate cytidylyltransferase 1B, choline)
- LYPLA1 (lysophospholipase 1)
- PLSCR2 (phospholipid scramblase 2)
- PEBP1 (phosphatidylethanolamine binding protein 1)
- PITPNA (phosphatidylinositol transfer protein alpha)
- PLA2G1B (phospholipase A2 group IB)
- PITPNM3 (PITPNM family member 3)
- PITPNM1 (phosphatidylinositol transfer protein membrane associated 1)
- PLA2G2E (phospholipase A2 group IIE)
- CHKA (choline kinase alpha)
- ATP11A (ATPase phospholipid transporting 11A)
- SGMS1 (sphingomyelin synthase 1)
- PLCD3 (phospholipase C delta 3)
- PLD1 (phospholipase D1)
- SCGB1A1 (secretoglobin family 1A member 1)
- ATP8B2 (ATPase phospholipid transporting 8B2)
- PLB1 (phospholipase B1)
- PEBP4 (phosphatidylethanolamine binding protein 4)
- PCYT1A (phosphate cytidylyltransferase 1A, choline)
- ATP8A2 (ATPase phospholipid transporting 8A2)
- PTDSS1 (phosphatidylserine synthase 1)
- LPCAT1 (lysophosphatidylcholine acyltransferase 1)
- ATP10A (ATPase phospholipid transporting 10A (putative))
- LYPLA2 (lysophospholipase 2)
- PLA2G4E (phospholipase A2 group IVE)
- PLSCR1 (phospholipid scramblase 1)
- PLTP (phospholipid transfer protein)
- PITPNB (phosphatidylinositol transfer protein beta)
- ATP8B1 (ATPase phospholipid transporting 8B1)
- PLA2G15 (phospholipase A2 group XV)
- PLA2G4B (phospholipase A2 group IVB)
- ATP11C (ATPase phospholipid transporting 11C (ATP11C blood group))
- PLA2G12B (phospholipase A2 group XIIB)
- PLSCR5 (phospholipid scramblase family member 5)
- PLA2G2D (phospholipase A2 group IID)
- ATP9A (ATPase phospholipid transporting 9A)
- ABCB4 (ATP binding cassette subfamily B member 4)
- PLA2G4A (phospholipase A2 group IVA)
- PLA2G6 (phospholipase A2 group VI)
- BDH1 (3-hydroxybutyrate dehydrogenase 1)
- ATP10D (ATPase phospholipid transporting 10D (putative))
- PLD4 (phospholipase D family member 4)
- ATP8A1 (ATPase phospholipid transporting 8A1)
- PITPNM2 (phosphatidylinositol transfer protein membrane associated 2)
- PLA2G4F (phospholipase A2 group IVF)
- PLA2G4C (phospholipase A2 group IVC)
- ATP8B4 (ATPase phospholipid transporting 8B4 (putative))
- PLD3 (phospholipase D family member 3)
- PLA2G2F (phospholipase A2 group IIF)
- PLD2 (phospholipase D2)
- PLA2G10 (phospholipase A2 group X)
- PLA2G2C (phospholipase A2 group IIC)
- CLC (Charcot-Leyden crystal galectin)
- SGMS2 (sphingomyelin synthase 2)
- LPCAT3 (lysophosphatidylcholine acyltransferase 3)

Link: http://www.hmdb.ca/metabolites/HMDB07906
